GO term: negative regulation of protein polyubiquitination
Species: Homo sapiens
Database: Gene Ontology annotations
Description: Any process that stops, prevents or reduces the frequency, rate or extent of protein polyubiquitination.
Identifier: GO:1902915
Synonyms: down regulation of protein polyubiquitination; down regulation of protein polyubiquitinylation; down regulation of protein polyubiquitylation; down-regulation of protein polyubiquitination; down-regulation of protein polyubiquitinylation; down-regulation of protein polyubiquitylation
Parent terms: is a negative regulation of protein ubiquitination; is a regulation of protein polyubiquitination
Regulates: negatively regulates protein polyubiquitination
Child terms with annotated genes: negative regulation of protein K48-linked ubiquitination (2); negative regulation of protein K63-linked ubiquitination (5)
Aspect: biological process
Evidence codes: IDA direct assay; IEA electronic annotation; IMP mutant phenotype

Genes annotated directly (2):
- STK33 (serine/threonine kinase 33): involved in, IDA PMID:31537781; IMP PMID:31537781
- TTC36 (tetratricopeptide repeat domain 36): acts upstream of or within, IDA PMID:31537781; IMP PMID:31537781 | involved in, IEA

Further genes annotated to more specific terms (7):
- TRIM44 (TRIM family member 44)
- CEP63 (centrosomal protein 63)
- MIR138-1 (microRNA 138-1)
- PPIA (peptidylprolyl isomerase A)
- PLAA (phospholipase A2 activating protein)
- GPS2 (G protein pathway suppressor 2)
- PARP10 (poly(ADP-ribose) polymerase family member 10)
